Organism: Homo sapiens
Source: miEAA, miRTarBase mature

microRNAs (2):
hsa-miR-192-5p, hsa-miR-215-5p

microRNA set: PASK
